Organism: Caenorhabditis elegans
Source: WormEnrichr library GO Biological Process GeneRIF
Set type: genes linked to the term through PubMed papers that mention both

Genes (110):
- air-1 (Aurora kinase)
- air-2 (Aurora/IPL1-related protein kinase 2)
- ani-1 (Anillin-like protein 1)
- apx-1 (Anterior pharynx in excess protein 1;Delta-like protein;EGF-like domain-containing protein)
- aspm-1 (Calponin-homology (CH) domain-containing protein)
- bir-1 (Chromosomal passenger complex protein bir-1)
- bmk-1 (Kinesin-like protein)
- brc-2 (DNA repair protein brc-2)
- bub-1 (Mitotic checkpoint serine/threonine-protein kinase bub-1)
- bub-3 (Mitotic checkpoint protein bub-3)
- capg-1 (Condensin complex subunit capg-1)
- cdc-14 (Tyrosine-protein phosphatase cdc-14)
- cdc-25.1 (M-phase inducer phosphatase cdc-25.1)
- cdc-48.1 (Transitional endoplasmic reticulum ATPase homolog 1)
- cdk-1 (Cyclin-dependent kinase 1)
- cdk-2 (Cyclin-dependent kinase 2;cyclin-dependent kinase)
- cdt-1 (CDT1 Geminin-binding domain-containing protein)
- che-1 (C2H2-type domain-containing protein;Transcription factor che-1)
- cid-1 (4Fe-4S ferredoxin-type domain-containing protein)
- cls-1 (Protein CLASP-1)
- cmd-1 (Calmodulin;EF-hand domain-containing protein)
- coh-3 (Rad21/Rec8-like protein C-terminal eukaryotic domain-containing protein)
- coh-4 (Rad21/Rec8-like protein C-terminal eukaryotic domain-containing protein)
- csr-1 (Piwi domain-containing protein)
- cul-2 (Cullin-2)
- cul-3 (Cullin family profile domain-containing protein;Cullin neddylation domain-containing protein;Cullin-3)
- cyb-3 (G2/mitotic-specific cyclin-B3)
- cye-1 (G1/S-specific cyclin-E)
- daz-1 (DAZ protein 1)
- dhc-3 (Dynein Heavy Chain)
- dlc-1 (Dynein light chain 1, cytoplasmic)
- eat-16 (RGS domain-containing protein;Regulator of G-protein signaling 7)
- elb-1 (Ubiquitin-like domain-containing protein)
- elc-1 (Elongin-C)
- emb-1 (Anaphase-promoting complex subunit emb-1)
- fbf-1 (Fem-3 mRNA-binding factor 1)
- fbf-2 (Fem-3 mRNA-binding factor 2)
- figl-1 (AAA domain-containing protein;Fidgetin-like protein 1;Spastin/Vps4 C-terminal domain-containing protein)
- fzr-1 (Fizzy-related protein homolog)
- gld-1 (Female germline-specific tumor suppressor gld-1)
- glp-1 (glp-1/Notch intracellular domain)
- goa-1 (Guanine nucleotide-binding protein G(o) subunit alpha)
- gpr-1 (G-protein regulator 1)
- gpr-2 (G-protein regulator 2)
- gsp-2 (Serine/threonine-protein phosphatase PP1-beta)
- ham-3 (SWI/SNF chromatin-remodeling accessory subunit 1)
- hcp-1 (HoloCentric chromosome binding Protein)
- hcp-2 (HoloCentric chromosome binding Protein)
- hcp-4 (HoloCentric chromosome binding Protein)
- ife-1 (Eukaryotic translation initiation factor 4E-1;eIF-4F 25 kDa subunit)
- kdp-1 (KASH (Klarsicht/ANC-1/Syne Homology) Domain Protein)
- klp-7 (Kinesin-like protein)
- lem-3 (Ankyrin repeat and LEM domain-containing protein 1 homolog)
- lem-4 (Ankyrin repeat and LEM domain-containing protein 2 homolog)
- let-70 (Ubiquitin-conjugating enzyme E2 2)
- let-711 (CCR4-NOT transcription complex subunit let-711)
- let-99 (Protein let-99)
- lin-35 (Retinoblastoma-like protein homolog lin-35)
- lin-5 (Spindle apparatus protein lin-5)
- lin-53 (putative histone-binding protein lin-53)
- lip-1 (Dual specificity protein phosphatase lip-1)
- lis-1 (Lissencephaly-1 homolog)
- lrr-1 (PIF1/LRR1 pleckstrin homology domain-containing protein)
- mdf-1 (uncharacterized protein)
- mei-1 (Meiotic spindle formation protein mei-1)
- mel-26 (Protein maternal effect lethal 26;Protein roadkill)
- mel-28 (Protein mel-28)
- mes-4 (Histone-lysine N-methyltransferase mes-4)
- mex-3 (Growth-regulating factor;K Homology domain-containing protein)
- mir-35 (ncRNA)
- ndc-80 (Kinetochore protein ndc-80)
- nmy-2 (Myosin-11)
- nono-1 (NOPS domain-containing protein;RRM domain-containing protein)
- npl-4.1 (Nuclear protein localization protein 4 homolog 1)
- npp-20 (Protein SEC13 homolog)
- npp-3 (Nuclear Pore complex Protein)
- pal-1 (Homeobox protein pal-1)
- pam-1 (Puromycin-sensitive aminopeptidase)
- pch-2 (Putative pachytene checkpoint protein 2)
- pkc-3 (Protein kinase C-like 3)
- plk-1 (Serine/threonine-protein kinase plk-1)
- puf-8 (PUM-HD domain-containing protein)
- rab-11.1 (Ras-related protein rab-11.1)
- ran-1 (GTP-binding nuclear protein ran-1)
- sas-5 (Spindle assembly abnormal protein 5)
- scc-3 (Cohesin subunit scc-3)
- sep-1 (Separin homolog sep-1)
- ska-1 (SKA complex subunit 1)
- slx-1 (Structure-specific endonuclease subunit SLX1 homolog)
- smc-3 (Structural maintenance of chromosomes protein 3)
- spat-1 (Protein aurora borealis)
- spd-1 (Protein regulator of cytokinesis 1)
- spdl-1 (Spindly-like protein spdl-1)
- swsn-2.2 (SWI/SNF chromatin-remodeling accessory subunit 2)
- sys-1 (Beta-catenin homolog sys-1)
- tba-5 (Tubulin alpha chain)
- tlk-1 (Protein kinase domain-containing protein;Serine/threonine-protein kinase tousled-like 1)
- top-2 (DNA topoisomerase 2 top-2)
- trd-1 (Tetratricopeptide repeat-containing protein trd-1)
- ubxn-2 (SEP domain-containing protein;UBX domain-containing protein;UBX domain-containing protein 2)
- ubxn-3 (UBX domain-containing protein 3)
- ufd-1 (Ubiquitin fusion degradation protein 1 homolog)
- uri-1 (Unconventional prefoldin RPB5 interactor)
- vrk-1 (Serine/threonine-protein kinase VRK1)
- wapl-1 (WAPL domain-containing protein;Wings apart-like protein homolog 1)
- wee-1.3 (Membrane-associated tyrosine- and threonine-specific cdc2-inhibitory kinase wee-1.3)
- zen-4 (Kinesin-like protein)
- ztf-8 (C2H2-type domain-containing protein)
- zyg-1 (putative serine/threonine-protein kinase zyg-1)
- zyg-11 (Early embryogenesis protein zyg-11)

Gene list: mitotic nuclear division (GO:0140014)
